Organism: Homo sapiens
Source: GenCC gene-disease validity submissions (part 1 of 2)

Genes (404):
- ABCB5: limited (autosomal recessive, LiferaOmics) PMID:25030174 PMID:25647612
- ADGRL1: definitive (autosomal dominant, ClinGen) PMID:35907405 PMID:38684366; supportive (autosomal dominant, Orphanet) PMID:35907405
- AGO1: definitive (autosomal dominant, ClinGen) PMID:14703574 PMID:23020937; supportive (autosomal dominant, Orphanet) PMID:34930816
- AGO2: supportive (autosomal dominant, Orphanet) PMID:33199684
- ALDH1B1: limited (autosomal dominant, Ambry Genetics)
- ALDH1L2: limited (autosomal recessive, Ambry Genetics)
- ALDOB: limited (autosomal recessive, Ambry Genetics)
- ANK2: moderate (autosomal dominant, Ambry Genetics); definitive (autosomal dominant, ClinGen) PMID:22542183 PMID:25363768; strong (autosomal dominant, PanelApp Australia) PMID:22542183 PMID:25363768
- ANKS1B: limited (autosomal dominant, Ambry Genetics); moderate (autosomal dominant, Illumina) PMID:31388001
- ANO4: moderate (autosomal dominant, Ambry Genetics)
- AP1G1: limited (autosomal recessive, ClinGen) PMID:22958822 PMID:27411398; strong (autosomal dominant, ClinGen) PMID:22958822 PMID:27411398; supportive (autosomal dominant, Orphanet) PMID:34102099
- AP2M1 (adaptor related protein complex 2 subunit mu 1): definitive (autosomal dominant, ClinGen) PMID:28714951 PMID:31104773
- AP2S1: limited (autosomal dominant, Ambry Genetics)
- ARF3: strong (autosomal dominant, Ambry Genetics)
- ARHGAP33: limited (autosomal recessive, Ambry Genetics)
- ARHGAP35: limited (autosomal dominant, Ambry Genetics)
- ARHGEF6: limited (autosomal dominant, Ambry Genetics)
- ATG4D: limited (autosomal recessive, Ambry Genetics)
- ATP11A: moderate (autosomal dominant, Ambry Genetics)
- ATP13A1: limited (autosomal recessive, LiferaOmics) PMID:28940097 PMID:30315573
- ATP1A3: limited (autosomal recessive, Ambry Genetics)
- ATP2B1: supportive (autosomal dominant, Orphanet) PMID:35358416
- ATP6V0A1: limited (autosomal dominant, Ambry Genetics); supportive (autosomal dominant, Orphanet) PMID:33833240
- ATP9A: supportive (autosomal dominant, Orphanet) PMID:34379057
- ATXN7L3: strong (autosomal dominant, Ambry Genetics)
- B3GAT3: limited (autosomal dominant, Ambry Genetics)
- BAP1 (BRCA1 associated deubiquitinase 1): supportive (autosomal dominant, Orphanet) PMID:35051358
- BAZ2B: limited (autosomal dominant, ClinGen) PMID:25363768 PMID:28554332
- BLOC1S1 (biogenesis of lysosomal organelles complex 1 subunit 1): limited (autosomal recessive, Illumina) PMID:33875846
- BORCS5: limited (autosomal recessive, Ambry Genetics)
- BRSK2: moderate (autosomal dominant, Ambry Genetics); definitive (autosomal dominant, ClinGen) PMID:15705853 PMID:22495309
- BRWD3: supportive (autosomal dominant, Orphanet) PMID:36414205
- CACNA1C: supportive (autosomal dominant, Orphanet) PMID:30513141
- CACNA1D: definitive (autosomal dominant, ClinGen) PMID:22495309 PMID:22542183
- CACNA1I: moderate (autosomal dominant, Illumina) PMID:27541642 PMID:28714951
- CACNA2D2: moderate (autosomal recessive, ClinGen) PMID:11756448 PMID:14660671
- CACNG2: limited (autosomal dominant, ClinGen) PMID:12925883 PMID:21376300
- CAMK2A: definitive (autosomal dominant, ClinGen) PMID:29100089 PMID:29560374
- CAMK2D: moderate (autosomal dominant, Ambry Genetics)
- CAMK4: limited (autosomal dominant, Illumina) PMID:2011593 PMID:11069976
- CAPRIN1 (cell cycle associated protein 1): supportive (autosomal dominant, Orphanet) PMID:35979925
- CAPS2: moderate (autosomal recessive, LiferaOmics) PMID:17380209 PMID:19238500
- CAPZA2: moderate (autosomal dominant, Ambry Genetics)
- CC2D1A: definitive (autosomal recessive, ClinGen) PMID:16033914 PMID:25066123
- CCDC82: moderate (autosomal recessive, LiferaOmics) PMID:28600779 PMID:34791078
- CCT4: limited (autosomal dominant, G2P) PMID:39480921
- CCT5: limited (autosomal dominant, Ambry Genetics)
- CCT6A: moderate (autosomal dominant, G2P) PMID:39480921
- CCT7 (chaperonin containing TCP1 subunit 7): limited (autosomal dominant, G2P) PMID:39480921
- CCT8: limited (autosomal dominant, G2P)
- CDC42BPB: moderate (autosomal dominant, Ambry Genetics)
- CDK20: limited (autosomal recessive, Ambry Genetics)
- CDK8 (cyclin dependent kinase 8): supportive (autosomal dominant, Orphanet) PMID:30905399
- CELF2: limited (autosomal dominant, Ambry Genetics)
- CELF4 (CUGBP Elav-like family member 4): limited (autosomal dominant, Ambry Genetics)
- CELSR3: limited (autosomal recessive, G2P) PMID:38429302; moderate (autosomal recessive, LiferaOmics) PMID:38429302
- CEP55: moderate (autosomal recessive, Ambry Genetics)
- CERT1: supportive (autosomal dominant, Orphanet) PMID:36976648
- CHAF1A: limited (autosomal recessive, LiferaOmics)
- CHAMP1: definitive (autosomal dominant, ClinGen) PMID:25533962 PMID:26340335
- CHD1: limited (autosomal recessive, Ambry Genetics); limited (autosomal dominant, ClinGen) PMID:16372014 PMID:25363760
- CHD2: definitive (autosomal dominant, ClinGen) PMID:23708187 PMID:23934111
- CHD5: supportive (autosomal dominant, Orphanet) PMID:33944996
- CHD8: definitive (autosomal dominant, ClinGen) PMID:15367660 PMID:22495309
- CHRNA7: limited (autosomal dominant, Ambry Genetics)
- CIC: definitive (autosomal dominant, ClinGen) PMID:21076407 PMID:24307393
- CLCN3 (Cl-/H+ antiporter 3): strong (autosomal dominant, Illumina) PMID:8155321 PMID:34186028; supportive (autosomal dominant, Orphanet) PMID:34186028
- CNOT1 (CCR4-NOT transcription complex subunit 1): definitive (autosomal dominant, ClinGen) PMID:32553196; supportive (autosomal dominant, Orphanet) PMID:32553196
- CNOT3: definitive (autosomal dominant, ClinGen) PMID:31201375 PMID:32720325; supportive (autosomal dominant, Orphanet) PMID:31201375
- CNOT9: limited (autosomal dominant, ClinGen) PMID:24768540 PMID:30309886
- CNTN2: definitive (autosomal recessive, ClinGen) PMID:11178983 PMID:23518707
- CNTNAP2: definitive (autosomal recessive, ClinGen) PMID:16571880 PMID:19896112
- CPNE6: limited (autosomal recessive, Ambry Genetics)
- CPSF3: supportive (autosomal dominant, Orphanet) PMID:35121750
- CRELD1: strong (autosomal recessive, Ambry Genetics)
- CSDE1: definitive (autosomal dominant, ClinGen) PMID:31579823 PMID:33867523
- CSMD1: limited (autosomal recessive, Ambry Genetics)
- CSMD3: limited (autosomal dominant, Ambry Genetics)
- CSNK1G1: limited (autosomal dominant, Ambry Genetics)
- CSNK2A1: supportive (autosomal dominant, Orphanet) PMID:27048600
- CTNND2: strong (autosomal dominant, Illumina) PMID:15380068 PMID:19344873
- CTR9 (CTR9 component of Paf1/RNA polymerase II complex): supportive (autosomal dominant, Orphanet) PMID:35499524 PMID:35717577
- CUL3: definitive (autosomal dominant, ClinGen) PMID:15107402 PMID:22495309
- CUX1: definitive (autosomal dominant, ClinGen) PMID:30014507 PMID:37644171
- CYFIP2: definitive (autosomal dominant, ClinGen) PMID:29534297 PMID:29667327
- DDX23: moderate (autosomal dominant, ClinGen) PMID:25363768 PMID:33004838
- DEAF1: strong (semidominant, Illumina) PMID:24726472 PMID:28940898
- DENND5B (DENN domain containing 5B): limited (autosomal dominant, ClinGen) PMID:20937701 PMID:25363768
- DIP2C: definitive (autosomal dominant, Ambry Genetics)
- DLG4: definitive (autosomal dominant, ClinGen) PMID:29460436 PMID:33597769; supportive (autosomal dominant, Orphanet) PMID:33597769
- DLGAP2: limited (autosomal dominant, ClinGen) PMID:25071926
- DMBX1: limited (autosomal recessive, Ambry Genetics); moderate (autosomal recessive, LiferaOmics) PMID:15314164 PMID:17873059
- DNAH14: limited (autosomal recessive, LiferaOmics) PMID:35438214 PMID:41596228
- DNAJA1: limited (autosomal recessive, Ambry Genetics); limited (autosomal recessive, LiferaOmics) PMID:30972502
- DNAJA3: limited (autosomal recessive, Ambry Genetics)
- DOCK8: limited (autosomal dominant, Ambry Genetics)
- DOHH: supportive (autosomal dominant, Orphanet) PMID:35858628
- DOP1A: limited (autosomal recessive, Ambry Genetics); limited (autosomal recessive, LiferaOmics) PMID:23036276 PMID:24863653
- DRG1: limited (autosomal recessive, Ambry Genetics)
- DSCAML1: limited (autosomal dominant, Ambry Genetics)
- DYRK1A: definitive (autosomal dominant, ClinGen) PMID:7857639 PMID:12192061
- EEF1A2: definitive (autosomal dominant, ClinGen) PMID:23033978 PMID:23647072; strong (autosomal dominant, PanelApp Australia) PMID:24697219 PMID:31893083; supportive (autosomal dominant, Orphanet) PMID:24697219
- EIF2AK1 (eukaryotic translation initiation factor 2 alpha kinase 1): limited (autosomal dominant, PanelApp Australia) PMID:32197074
- EIF2AK2: strong (autosomal dominant, PanelApp Australia) PMID:32197074 PMID:33236446
- EIF3A: moderate (autosomal dominant, G2P) PMID:41033306
- EIF3B (eukaryotic translation initiation factor 3 subunit B): moderate (autosomal dominant, G2P) PMID:41033306
- EIF3I (eukaryotic translation initiation factor 3 subunit I): moderate (autosomal dominant, PanelApp Australia)
- EIF3K: moderate (autosomal recessive, G2P) PMID:40219605
- EIF4A2: supportive (autosomal dominant, Orphanet) PMID:36528028
- EIF5A: supportive (autosomal dominant, Orphanet) PMID:33547280
- EMC10 (ER membrane protein complex subunit 10): supportive (autosomal dominant, Orphanet) PMID:33531666
- EPB41L1 (erythrocyte membrane protein band 4.1 like 1): limited (autosomal dominant, ClinGen) PMID:11050113 PMID:12574408
- EPB41L3: moderate (autosomal recessive, G2P) PMID:39292993
- EPHA4: limited (autosomal dominant, Ambry Genetics)
- EXOC2: limited (autosomal recessive, ClinGen) PMID:12575951 PMID:26582389
- EXOSC4: limited (autosomal recessive, Ambry Genetics)
- EZH1: definitive (autosomal recessive, LiferaOmics) PMID:29302074 PMID:37433783
- FAM177A1: moderate (autosomal recessive, Ambry Genetics); moderate (autosomal recessive, G2P) PMID:25558065 PMID:38767059
- FAM50A: supportive (autosomal dominant, Orphanet) PMID:32703943
- FBRSL1 (fibrosin like 1): moderate (autosomal dominant, Ambry Genetics)
- FBXO11: supportive (autosomal dominant, Orphanet) PMID:30679813
- FBXW7: supportive (autosomal dominant, Orphanet) PMID:35395208
- FEM1B: moderate (autosomal dominant, Ambry Genetics)
- FEM1C: limited (autosomal dominant, Illumina) PMID:28135719 PMID:34566579
- FEZF2: limited (autosomal dominant, Ambry Genetics)
- FIBCD1: moderate (autosomal recessive, LiferaOmics) PMID:35916241
- FKBP4: moderate (autosomal recessive, PanelApp Australia)
- FOXP4: limited (autosomal dominant, Ambry Genetics); strong (autosomal dominant, PanelApp Australia) PMID:33110267
- FRYL: definitive (autosomal dominant, Ambry Genetics)
- FSD1L: strong (autosomal recessive, LiferaOmics) PMID:41720098; moderate (autosomal recessive, G2P) PMID:41720098
- GABBR2: moderate (autosomal dominant, ClinGen) PMID:25262651 PMID:26740508
- GABRA4: moderate (autosomal dominant, G2P) PMID:38565639
- GABRB2: definitive (autosomal dominant, ClinGen) PMID:25124326 PMID:27789573
- GABRD: moderate (autosomal dominant, Ambry Genetics); moderate (autosomal dominant, ClinGen) PMID:15115768 PMID:25156961; moderate (autosomal dominant, G2P) PMID:25156961 PMID:34633442
- GIGYF1: strong (autosomal dominant, Ambry Genetics); definitive (autosomal dominant, ClinGen) PMID:25961944 PMID:28135719
- GNAI1: definitive (autosomal dominant, ClinGen) PMID:14715142 PMID:28135719
- GNB2: moderate (autosomal dominant, ClinGen) PMID:28334111 PMID:31698099; supportive (autosomal dominant, Orphanet) PMID:34183358
- GON4L: strong (autosomal recessive, PanelApp Australia) PMID:21937992 PMID:31785789
- GPHN: limited (autosomal dominant, Ambry Genetics); moderate (autosomal dominant, PanelApp Australia) PMID:23393157 PMID:24561070
- GPN2: moderate (autosomal recessive, PanelApp Australia)
- GRAMD1B: limited (autosomal recessive, LiferaOmics) PMID:28097321 PMID:30167849
- GRIA1: moderate (autosomal dominant, ClinGen) PMID:23033978 PMID:27080385; limited (autosomal recessive, ClinGen) PMID:20699120 PMID:21641937; strong (autosomal dominant, PanelApp Australia) PMID:23033978 PMID:24896178
- GRIA4: supportive (autosomal dominant, Orphanet) PMID:29220673
- GRIK2: definitive (autosomal dominant, ClinGen) PMID:28180184 PMID:34375587; moderate (autosomal recessive, ClinGen) PMID:11182092 PMID:17847003; supportive (autosomal dominant, Orphanet) PMID:34375587
- GRIN1: definitive (autosomal dominant, ClinGen) PMID:21376300 PMID:27164704; definitive (autosomal recessive, ClinGen) PMID:10729336 PMID:19794189
- GRIN2A: definitive (autosomal dominant, ClinGen) PMID:7816096 PMID:11399431
- GRIN2B: definitive (autosomal dominant, Ambry Genetics); definitive (autosomal dominant, ClinGen) PMID:8789948 PMID:20357110
- GRIN2D: definitive (autosomal dominant, ClinGen) PMID:18779583 PMID:27616483
- GTF3C3: moderate (autosomal recessive, G2P) PMID:39636576
- GTF3C5 (general transcription factor IIIC subunit 5): limited (autosomal recessive, Ambry Genetics); moderate (autosomal recessive, G2P) PMID:38520561
- HCN2: definitive (autosomal recessive, ClinGen) PMID:12514127 PMID:19150498; definitive (autosomal dominant, ClinGen) PMID:37746765 PMID:37853563
- HDAC2: limited (autosomal dominant, Ambry Genetics)
- HDAC3: strong (autosomal dominant, Ambry Genetics)
- HECW2 (HECT, C2 and WW domain containing E3 ubiquitin protein ligase 2): moderate (autosomal recessive, ClinGen) PMID:12890487 PMID:33205896; definitive (autosomal dominant, ClinGen) PMID:12890487 PMID:27334371
- HIVEP1: limited (autosomal recessive, LiferaOmics) PMID:31130284
- HNRNPC (heterogeneous nuclear ribonucleoprotein C): supportive (autosomal dominant, Orphanet) PMID:20385823 PMID:30537371
- HNRNPD: definitive (autosomal dominant, ClinGen) PMID:12674497 PMID:24768552; strong (autosomal dominant, PanelApp Australia) PMID:33057194 PMID:33874999
- HNRNPL: limited (autosomal recessive, Ambry Genetics)
- HNRNPU: definitive (autosomal dominant, ClinGen) PMID:28393272 PMID:28944577
- HNRNPUL2: strong (autosomal dominant, Ambry Genetics)
- HS2ST1: supportive (autosomal dominant, Orphanet) PMID:33159882
- HTT: supportive (autosomal dominant, Orphanet) PMID:26740508
- INPP4A: moderate (autosomal recessive, G2P) PMID:21937992 PMID:25338135
- INTS11: moderate (autosomal recessive, Ambry Genetics)
- IQSEC1: limited (autosomal recessive, ClinGen) PMID:31607425 PMID:41738068
- IQSEC2: definitive (x-linked, Ambry Genetics)
- ITFG2: moderate (autosomal recessive, LiferaOmics) PMID:28199306 PMID:28397838
- ITSN1: limited (autosomal recessive, LiferaOmics) PMID:28773821 PMID:34709922
- JKAMP: moderate (autosomal recessive, G2P) PMID:41643666
- JMJD1C: limited (autosomal dominant, Illumina) PMID:26181491 PMID:28665350
- KAT8: supportive (autosomal dominant, Orphanet) PMID:31794431
- KCNA6: moderate (autosomal dominant, Ambry Genetics)
- KCNB1: definitive (autosomal dominant, ClinGen) PMID:24494598 PMID:25131622
- KCNC1: definitive (autosomal dominant, Ambry Genetics); definitive (autosomal dominant, ClinGen) PMID:9037088 PMID:12091563
- KCND2: limited (autosomal dominant, Illumina) PMID:9202119 PMID:19453702
- KCNQ2: definitive (autosomal dominant, ClinGen) PMID:23934111 PMID:26138355; strong (autosomal dominant, PanelApp Australia) PMID:10575255 PMID:20962009
- KCNQ3: definitive (autosomal dominant, ClinGen) PMID:23020937 PMID:28135719
- KCNT2: definitive (autosomal dominant, ClinGen) PMID:29069600 PMID:29740868
- KDM2B: supportive (autosomal dominant, Orphanet) PMID:36322151
- KDM3A: limited (autosomal recessive, LiferaOmics) PMID:29042477 PMID:29276005
- KDM4B: strong (autosomal dominant, Illumina) PMID:27023172 PMID:33232677
- KDM6B: supportive (autosomal dominant, Orphanet) PMID:37196654
- KIF1B: limited (autosomal recessive, PanelApp Australia) PMID:33710394
- KIF6: limited (autosomal recessive, LiferaOmics) PMID:30475797
- KLHL20: moderate (autosomal dominant, ClinGen) PMID:36214804 PMID:38513146; moderate (autosomal dominant, G2P) PMID:36214804
- KMT2B: supportive (autosomal dominant, Orphanet) PMID:33150406
- KMT2E: definitive (autosomal dominant, ClinGen) PMID:31079897 PMID:33111303
- KMT5B: definitive (autosomal dominant, ClinGen) PMID:28191889 PMID:29276005
- KPTN: definitive (autosomal recessive, ClinGen) PMID:24239382 PMID:25847626
- LEO1 (LEO1 component of Paf1/RNA polymerase II complex): limited (autosomal dominant, Ambry Genetics)
- LHX2: strong (autosomal dominant, Ambry Genetics); moderate (autosomal dominant, G2P) PMID:37057675; definitive (autosomal dominant, ClinGen) PMID:23454273 PMID:24781987
- LINS1: definitive (autosomal recessive, ClinGen) PMID:21937992 PMID:23773660
- LMAN2L: limited (autosomal dominant, Ambry Genetics)
- LMBRD2: supportive (autosomal dominant, Orphanet) PMID:32820033
- LMTK3: limited (autosomal dominant, Ambry Genetics)
- LRRC45: limited (autosomal recessive, LiferaOmics) PMID:39638757
- LRRC8A: limited (autosomal recessive, LiferaOmics)
- MAN2C1: supportive (autosomal dominant, Orphanet) PMID:35045343
- MAP4K4: moderate (autosomal dominant, G2P) PMID:37126546
- MAPK8IP3: supportive (autosomal dominant, Orphanet) PMID:30612693
- MARK2: supportive (autosomal dominant, Orphanet) PMID:39419027
- MBD5: definitive (autosomal dominant, ClinGen) PMID:22495309 PMID:22726846; strong (autosomal dominant, PanelApp Australia) PMID:18812405 PMID:21981781
- MBOAT7: definitive (autosomal recessive, ClinGen) PMID:23097495 PMID:27616480
- MED12L (mediator complex subunit 12L): supportive (autosomal dominant, Orphanet) PMID:31155615
- MED13: definitive (autosomal dominant, ClinGen) PMID:25363768 PMID:28263302
- MED16: strong (autosomal recessive, PanelApp Australia) PMID:40081376
- MED22: moderate (autosomal recessive, PanelApp Australia)
- MEF2C: definitive (autosomal dominant, ClinGen) PMID:7679508 PMID:19592390; strong (autosomal dominant, PanelApp Australia) PMID:19471318 PMID:19592390
- METTL4: limited (autosomal recessive, LiferaOmics) PMID:27457812 PMID:34452636

Disease: complex neurodevelopmental disorder
Identifier: MONDO:0100038
